# PMC2746245__F2

Organism: Homo sapiens
Source: Harmonizome dataset PFOCR Pathway Figure Associations 2024
Set type: pathway
Association: protein-pathway associations extracted from figures in published literature
Measurement: association by literature curation

Toll-like receptor (TLR) pathway (Pathway Figure Optical Character Recognition, )

Genes (10):
IL1B, MYD88, TLR2, TLR3, TLR4, TLR5, TLR7, TLR8, TOLLIP, TRAF6

Study: PMC2746245
Link: https://pfocr.wikipathways.org/figures/PMC2746245__F2.html
